Pathway: Formation of the Early Elongation Complex
Species: Rattus norvegicus
Database: Reactome, Enrichment Map gene sets
Identifier: 10184295
Note: members projected from human orthologs

Genes (31):
- Supt4h1 (SPT4 homolog, DSIF elongation factor subunit)
- Polr2i (RNA polymerase II subunit I)
- Polr2c (RNA polymerase II subunit C)
- Polr2g (RNA polymerase II subunit G)
- Polr2d (RNA polymerase II subunit D)
- Ercc2 (ERCC excision repair 2, TFIIH core complex helicase subunit)
- Gtf2h5 (general transcription factor IIH subunit 5)
- Nelfe (negative elongation factor complex member E)
- Gtf2h2 (general transcription factor IIH subunit 2)
- Polr2b (RNA polymerase II subunit B)
- Polr2f (RNA polymerase II, I and III subunit F)
- Polr2a (RNA polymerase II subunit A)
- Ncbp2 (nuclear cap binding protein subunit 2)
- Gtf2f1 (general transcription factor IIF subunit 1)
- Nelfb (negative elongation factor complex member B)
- Gtf2h3 (general transcription factor IIH subunit 3)
- Nelfcd (negative elongation factor complex member C/D)
- Mnat1 (MNAT1 component of CDK activating kinase)
- AC109542.1
- Gtf2h1 (general transcription factor IIH subunit 1)
- Polr2e (RNA polymerase II, I and III subunit E)
- Polr2j (RNA polymerase II subunit J)
- LOC120098305 (DNA-directed RNA polymerases I, II, and III subunit RPABC3-like)
- Ncbp1 (nuclear cap binding protein subunit 1)
- Ccnh (cyclin H)
- Gtf2f2 (general transcription factor IIF subunit 2)
- Cdk7 (cyclin-dependent kinase 7)
- Ercc3 (ERCC excision repair 3, TFIIH core complex helicase subunit)
- Ctdp1 (CTD phosphatase subunit 1)
- Supt5h (SPT5 homolog, DSIF elongation factor subunit)
- Nelfa (negative elongation factor complex member A)
